Organism: Rattus norvegicus
Source: Gene Ontology annotations
Aspect: molecular function
Evidence codes: IBA biological aspect of ancestor; IDA direct assay; IEA electronic annotation; ISO sequence orthology

Genes annotated directly (1):
- Qtman (queuosine-tRNA mannosyltransferase): enables, IDA PMID:37992713; IEA; IBA; ISO

GO term: tRNA-queuosine(34) beta-mannosyltransferase activity
Catalysis of the reaction: GDP-alpha-D-mannose + queuosine34 in tRNA(Asp) = GDP + H+ + O-4''-alpha-D-mannosylqueuosine34 in tRNA(Asp).
Identifier: GO:0016438
Parent terms: is a mannosyltransferase activity; is a catalytic activity, acting on a tRNA
